Organism: Mus musculus
Source: TargetScan Mouse
Method: predicted from conserved seed matches in 3' UTRs; 8mer sites are usually the strongest, then 7mer-m8 and 7mer-A1

Predicted targets whose best site is 7mer-1a (46):
- Ank2 (ankyrin 2, brain)
- Ank3 (ankyrin 3, epithelial)
- Ankrd12 (ankyrin repeat domain 12)
- Arih2 (ariadne RBR E3 ubiquitin protein ligase 2)
- Bicd2 (BICD cargo adaptor 2)
- Blzf1 (basic leucine zipper nuclear factor 1)
- Brf2 (BRF2, RNA polymerase III transcription initiation factor 50kDa subunit)
- Cask (calcium/calmodulin dependent serine protein kinase)
- Ccdc177 (coiled-coil domain containing 177)
- Ccdc71l (coiled-coil domain containing 71 like)
- Crk (Crk proto-oncogene, adaptor protein)
- Dlgap2 (DLG associated protein 2)
- E2f7 (E2F transcription factor 7)
- Gatad2a (GATA zinc finger domain containing 2A)
- Grin2b (glutamate receptor, ionotropic, NMDA2B (epsilon 2))
- Grin3a (glutamate receptor ionotropic, NMDA3A)
- Homez (homeodomain leucine zipper-encoding gene)
- Hoxd10 (homeobox D10)
- Inhbb (inhibin beta-B)
- Klc2 (kinesin light chain 2)
- Klf4 (Kruppel-like transcription factor 4 (gut))
- Lcor (ligand dependent nuclear receptor corepressor)
- Lgalsl (galectin like)
- Lgalsl2 (galectin like 2)
- Lrig2 (leucine-rich repeats and immunoglobulin-like domains 2)
- Map3k2 (mitogen-activated protein kinase kinase kinase 2)
- Mmadhc (methylmalonic aciduria (cobalamin deficiency) cblD type, with homocystinuria)
- Nr2c2 (nuclear receptor subfamily 2, group C, member 2)
- Nr5a2 (nuclear receptor subfamily 5, group A, member 2)
- Nup50 (nucleoporin 50)
- Ppara (peroxisome proliferator activated receptor alpha)
- Rfxank (regulatory factor X-associated ankyrin-containing protein)
- Rybp (RING1 and YY1 binding protein)
- Scarb2 (scavenger receptor class B, member 2)
- Slc41a2 (solute carrier family 41, member 2)
- Snx4 (sorting nexin 4)
- Spty2d1 (SPT2 chromatin protein domain containing 1)
- St6galnac5 (ST6 (alpha-N-acetyl-neuraminyl-2,3-beta-galactosyl-1,3)-N-acetylgalactosaminide alpha-2,6-sialyltransferase 5)
- St6galnac6 (ST6 (alpha-N-acetyl-neuraminyl-2,3-beta-galactosyl-1,3)-N-acetylgalactosaminide alpha-2,6-sialyltransferase 6)
- Tfap2a (transcription factor AP-2, alpha)
- Tra2b (transformer 2 beta)
- Tram1 (translocating chain-associating membrane protein 1)
- Trim66 (tripartite motif-containing 66)
- Ube2k (ubiquitin-conjugating enzyme E2K)
- Wapl (WAPL cohesin release factor)
- Xrn1 (5'-3' exoribonuclease 1)

Predicted targets whose best site is 7mer-m8 (157):
Has3, Tmem121b, Ark2c, L3mbtl3, Elavl3, Cadm1, Slc25a1, Kl, Cept1, Myt1l, Tmem260, Pakap, Fnbp1l, Cyth1, Irs1, Aff4, Rb1cc1, Taf12, Bcl2l2, Il1rapl1, Bcr, Clcn5, Usp15, Srsf1, Zdhhc21,
Kctd17, Ncoa6, Bora, Cd38, Tenm2, Hoxa1, Jmjd8, Pafah1b1, Mrps18c, Cnot6, Pde4a, Ankfy1, Mtf2, Plcb2, Arnt, Tmem183a, Bcl6, Purg, Shisa7, Smtnl2, Gm9754, Dazap1, Csmd1, Fxr2, Tent4b,
Rc3h2, Rap2a, Msr1, Calcr, Ltbp1, Chd6, Ctdspl, Baz2b, Gata3, Slc39a5, Igf2bp2, Naa15, Sesn3, Lancl1, Pten, Zmynd11, Hnrnpk, Prrt3, Ptp4a2, Gpatch2l, Ctnnbip1, Mief1, Cdc6, Zfp827, Adgrl1,
Iffo2, Zfp608, Golga3, Cnot9, Gbp7, Usp12, Npas3, Med1, Popdc3, H3f3b, Cnnm4, Ssx2ip, Pea15a, Dvl3, Kif13b, Mmp14, Btrc, Cbx5, Rbm27, Sh3d19, Eif3j1, Ctdspl2, Spag9, Fosl2, Galnt1,
Usp46, E2f3, Shank3, Purb, Wnt8a, Arrdc3, Insyn2a, Wdr26, Epha4, Atf2, Tmem170b, Gm527, Elovl6, Rassf4, Epha5, Mapre1, Mycbp, Idh2, Slc6a5, Klhl29, Susd6, Nfix, Ccdc92b, Mtss2, Mybl1,
Nacc1, Zbtb16, Chl1, Elavl2, Nfat5, Sertad4, Rims2, Celf6, Mcmbp, Slc38a2, Son, Ppargc1b, Nav1, Pdzd2, Map2k6, Epha8, Zxdc, Dusp3, Fbxo30, Gnrhr, Jarid2, Bach2, Cops7b, Zdhhc18, Wnk3,
Usf2, Tbc1d10a, Mtmr3, Dock11, Tbkbp1, Celf2, Nfatc2

Predicted targets whose best site is 8mer (92):
- Mindy2 (MINDY lysine 48 deubiquitinase 2)
- Rhpn2 (rhophilin, Rho GTPase binding protein 2)
- Kctd16 (potassium channel tetramerisation domain containing 16)
- Wnt9b (WNT family member 9B)
- Zbtb1 (zinc finger and BTB domain containing 1)
- Usp45 (ubiquitin specific petidase 45)
- Tiam1 (T cell lymphoma invasion and metastasis 1)
- Tbx5 (T-box 5)
- Bdnf (brain derived neurotrophic factor)
- Stk4 (serine/threonine kinase 4)
- Irs4 (insulin receptor substrate 4)
- Rgs8 (regulator of G-protein signaling 8)
- Camk2b (calcium/calmodulin-dependent protein kinase II, beta)
- Cdc42bpa (CDC42 binding protein kinase alpha)
- Gtf2h1 (general transcription factor II H, polypeptide 1)
- Psmd1 (proteasome (prosome, macropain) 26S subunit, non-ATPase, 1)
- Elmo3 (engulfment and cell motility 3)
- Usp29 (ubiquitin specific peptidase 29)
- Mtf1 (metal response element binding transcription factor 1)
- Trim2 (tripartite motif-containing 2)
- Flt1 (FMS-like tyrosine kinase 1)
- Nr6a1 (nuclear receptor subfamily 6, group A, member 1)
- Scn3a (sodium channel, voltage-gated, type III, alpha)
- Lpar2 (lysophosphatidic acid receptor 2)
- Kcnh5 (potassium voltage-gated channel, subfamily H (eag-related), member 5)
- Bcl2l11 (BCL2 like 11)
- Dll4 (delta like canonical Notch ligand 4)
- Sdc1 (syndecan 1)
- Cep85l (centrosomal protein 85-like)
- Mdga2 (MAM domain containing glycosylphosphatidylinositol anchor 2)
- Eri3 (exoribonuclease 3)
- Dusp11 (dual specificity phosphatase 11 (RNA/RNP complex 1-interacting))
- Ncor2 (nuclear receptor co-repressor 2)
- Pias1 (protein inhibitor of activated STAT 1)
- Klf11 (Kruppel-like transcription factor 11)
- Ube2z (ubiquitin-conjugating enzyme E2Z)
- Ahsa2 (AHA1, activator of heat shock protein ATPase 2)
- Klhl15 (kelch-like 15)
- Fign (fidgetin)
- Mapkbp1 (mitogen-activated protein kinase binding protein 1)
- Prtg (protogenin)
- Kpnb1 (karyopherin subunit beta 1)
- Map3k7 (mitogen-activated protein kinase kinase kinase 7)
- Bmp2k (BMP2 inducible kinase)
- Smad2 (SMAD family member 2)
- Lhfpl4 (lipoma HMGIC fusion partner-like protein 4)
- Gabrb2 (gamma-aminobutyric acid type A receptor subunit beta 2)
- Hoxb3 (homeobox B3)
- Sobp (sine oculis binding protein)
- Esrrg (estrogen-related receptor gamma)
- Sorcs1 (sortilin-related VPS10 domain containing receptor 1)
- Patl1 (protein associated with topoisomerase II homolog 1 (yeast))
- Smurf1 (SMAD specific E3 ubiquitin protein ligase 1)
- Tmod1 (tropomodulin 1)
- Vwc2l (von Willebrand factor C domain-containing protein 2-like)
- Nr4a3 (nuclear receptor subfamily 4, group A, member 3)
- Emb (embigin)
- Ebf2 (early B cell factor 2)
- Rorb (RAR-related orphan receptor beta)
- Tmem132b (transmembrane protein 132B)
- Cadm2 (cell adhesion molecule 2)
- Nsd3 (nuclear receptor binding SET domain protein 3)
- Trim39 (tripartite motif-containing 39)
- Gfpt1 (glutamine fructose-6-phosphate transaminase 1)
- Slc35g1 (solute carrier family 35, member G1)
- Rprd1a (regulation of nuclear pre-mRNA domain containing 1A)
- Smap1 (small ArfGAP 1)
- Tnrc6b (trinucleotide repeat containing 6b)
- Tfap2c (transcription factor AP-2, gamma)
- Bbx (bobby sox HMG box containing)
- Klf7 (Kruppel-like transcription factor 7 (ubiquitous))
- Ino80d (INO80 complex subunit D)
- Trpc5 (transient receptor potential cation channel, subfamily C, member 5)
- Hcn1 (hyperpolarization activated cyclic nucleotide gated potassium channel 1)
- Gata6 (GATA binding protein 6)
- Rora (RAR-related orphan receptor alpha)
- Csrnp3 (cysteine-serine-rich nuclear protein 3)
- Ago3 (argonaute RISC catalytic subunit 3)
- Slc6a19 (solute carrier family 6 (neurotransmitter transporter), member 19)
- Zfp367 (zinc finger protein 367)
- Creb1 (cAMP responsive element binding protein 1)
- Cep350 (centrosomal protein 350)
- Prrx1 (paired related homeobox 1)
- Macir (macrophage immunometabolism regulator)
- Kcna6 (potassium voltage-gated channel, shaker-related, subfamily, member 6)
- Hoxa3 (homeobox A3)
- Onecut1 (one cut domain, family member 1)
- Arsj (arylsulfatase J)
- Ubxn7 (UBX domain protein 7)
- Hdac4 (histone deacetylase 4)
- Itgb8 (integrin beta 8)
- Zfp282 (zinc finger protein 282)

microRNA family: miR-10-5p
